riboflavin metabolic process
Bos taurus, Gene Ontology annotations

The chemical reactions and pathways involving riboflavin (vitamin B2), the precursor for the coenzymes flavin mononucleotide (FMN) and flavin adenine dinucleotide (FAD).

Identifier: GO:0006771
Synonyms: riboflavin metabolism; vitamin B2 metabolic process; vitamin B2 metabolism; vitamin G metabolic process; vitamin G metabolism
Parent terms: is a flavin-containing compound metabolic process
Child terms with annotated genes: riboflavin biosynthetic process (1)
Aspect: biological process
Evidence codes: IBA biological aspect of ancestor

Genes annotated directly (1):
- RFK (riboflavin kinase): involved in, IBA
